# Striatal Degeneration, Autosomal Dominant

Organism: Homo sapiens
Source: Rat Genome Database disease ontology annotations
Evidence codes: EXP inferred from experiment

Genes annotated directly (1):
- PDE8B (phosphodiesterase 8B): EXP from CTD

Further genes annotated to more specific terms (1):
- PDE10A (phosphodiesterase 10A)

Identifier: DOID:9006845
Parent terms: is a autosomal dominant disease; is a Nerve Degeneration
Child terms with annotated genes: striatal degeneration 2 (1); Striatal Degeneration, Autosomal Dominant 1 (1)
